GO term: myotube cell development involved in skeletal muscle regeneration
Species: Canis lupus familiaris
Database: Gene Ontology annotations
Description: The process aimed at the progression of a myotube cell over time, from initial commitment of the cell to a specific fate, to the fully functional differentiated cell. This occurs as part of the process of skeletal muscle regeneration. Myotubes are multinucleated cells that are formed when proliferating myoblasts exit the cell cycle, differentiate and fuse.
Identifier: GO:0014906
Parent terms: is a myotube cell development; part of myotube differentiation involved in skeletal muscle regeneration
Aspect: biological process
Evidence codes: IEA electronic annotation

Genes annotated directly (1):
- TMEM182 (transmembrane protein 182): involved in, IEA
